Relations of Homo sapiens CCM2 in MSigDB transcription factor motif sets, through Pathway Commons

CCM2 has its expression controlled by GATA1; HSF1; TCF3.